EBV LMP1 signaling
Mus musculus, miEAA, miRPathDB WikiPathways mature

microRNAs (4):
mmu-miR-124-3p, mmu-miR-143-3p, mmu-miR-146a-3p, mmu-miR-146a-5p
